Organism: Saccharomyces cerevisiae
Source: YeastEnrichr library GO Cellular Component 2018
Set type: genes annotated to a Gene Ontology cellular component

Genes (20):
- TVP38 (Tvp38p)
- HUT1 (UDP-galactose transporter HUT1)
- SAC1 (phosphatidylinositol-3-phosphatase SAC1)
- SVP26 (Svp26p)
- TVP18 (Tvp18p)
- VTI1 (v-SNARE protein VTI1)
- GMH1 (Gmh1p)
- ERV41 (Erv41p)
- GVP36 (Gvp36p)
- YEA4 (Yea4p)
- TVP23 (Tvp23p)
- ERV46 (retrograde cargo receptor ERV46)
- EMP47 (Emp47p)
- TVP15 (Tvp15p)
- SYS1 (Sys1p)
- YIP1 (transporter YIP1)
- YOS1 (Yos1p)
- RER1 (protein retrieval receptor)
- YIF1 (protein transporter YIF1)
- KEI1 (Kei1p)

Gene set: integral component of Golgi membrane (GO:0030173)
